GO term: positive regulation of viral budding via host ESCRT complex
Species: Sus scrofa
Database: Gene Ontology annotations
Description: Any process that activates or increases the frequency, rate or extent of viral budding via host ESCRT complex.
Identifier: GO:1903774
Synonyms: up regulation of viral budding via host ESCRT complex; up-regulation of viral budding via host ESCRT complex; upregulation of viral budding via host ESCRT complex
Parent terms: is a regulation of viral budding via host ESCRT complex; is a positive regulation of viral life cycle
Regulates: positively regulates viral budding via host ESCRT complex
Aspect: biological process
Evidence codes: IEA electronic annotation

Genes annotated directly (2):
- VPS37B (VPS37B subunit of ESCRT-I): involved in, IEA
- VPS4A (vacuolar protein sorting 4 homolog A): involved in, IEA
